Organism: Caenorhabditis elegans
Source: Gene Ontology annotations
Aspect: biological process
Evidence codes: IBA biological aspect of ancestor; IDA direct assay

Genes annotated directly (3):
- ddo-2 (D-aspartate oxidase 2): involved in, IDA PMID:17140416
- got-2.1 (Aspartate aminotransferase): involved in, IBA
- got-2.2 (Aspartate aminotransferase): involved in, IBA

GO term: L-aspartate catabolic process
The chemical reactions and pathways resulting in the breakdown of L-aspartate.
Identifier: GO:0006533
Synonyms: aspartate breakdown; aspartate catabolism; aspartate degradation
Parent terms: is a aspartate metabolic process; is a amino acid catabolic process; is a dicarboxylic acid catabolic process; is a proteinogenic amino acid catabolic process
